spondyloepiphyseal dysplasia Kimberley type
Homo sapiens, Rat Genome Database disease ontology annotations

A spondyloepiphyseal dysplasia that has material basis in heterozygous mutation in the ACAN gene on chromosome 15q26.1.

Identifier: DOID:0112282
Synonyms: SEDK
Parent terms: is a autosomal dominant disease; is a spondyloepiphyseal dysplasia
Evidence codes: EXP inferred from experiment; IAGP association of genotype and phenotype

Genes annotated directly (1):
- ACAN (aggrecan): EXP from CTD; IAGP from ClinVar; IAGP from OMIM; 3 more
